Organism: Schizosaccharomyces pombe
Source: Gene Ontology annotations
Aspect: cellular component
Evidence codes: IDA direct assay

Genes annotated directly (1):
- dhc1 (dynein heavy chain, minus-end directed microtubule motor Dhc1): is active in, IDA (existence overlaps karyogamy) PMID:10366596; IDA (existence overlaps meiotic prophase I) PMID:10366596; IDA (existence overlaps meiotic metaphase I) PMID:10366596

GO term: meiotic spindle astral microtubule
Any of the meiotic spindle microtubules that radiate in all directions from the spindle poles and are thought to contribute to the forces that separate the poles and position them in relation to the rest of the cell.
Identifier: GO:1990574
Parent terms: is a astral microtubule; part of meiotic spindle
